# Monoblast -> Promonocyte Surface Expression Markers

Organism: Homo sapiens
Source: Enrichr library Elsevier Pathway Collection
Set type: genes taking part in a curated pathway
Resource: http://www.transgene.ru/disease-pathways/

Genes (18):
- ADORA1 (adenosine A1 receptor)
- BSG (basigin (Ok blood group))
- CD14 (CD14 molecule)
- CD33 (CD33 molecule)
- CD36 (CD36 molecule (CD36 blood group))
- CD4 (CD4 molecule)
- CD68 (CD68 molecule)
- CSF1R (colony stimulating factor 1 receptor)
- CXCR4 (C-X-C motif chemokine receptor 4)
- ENG (endoglin)
- FCER2 (Fc epsilon receptor II)
- ITGAM (integrin subunit alpha M)
- ITGAX (integrin subunit alpha X)
- ITGB1 (integrin subunit beta 1)
- NCAM1 (neural cell adhesion molecule 1)
- SELPLG (selectin P ligand)
- TLR4 (toll like receptor 4)
- TNF (tumor necrosis factor)
